# MAP4K5 (mitogen-activated protein kinase kinase kinase kinase 5)

Organism: Homo sapiens
Source: KEA3, PhosphoSitePlus 2021 library
Content: substrates from PhosphoSitePlus

Substrates (1):
GSK3B
